# mmu-miR-30c-2-3p

Organism: Mus musculus
Source: DIANA-TarBase v9

Targets supported by HITS-CLIP (7):
Mtrex Pbrm1 Papola Rpl32 Enc1 Ikzf1 Psmd14
